telomeric D-loop disassembly
Canis lupus familiaris, Gene Ontology annotations

A telomere loop disassembly process that results in the disassembly of telomeric D-loops. A telomeric D-loop is a three-stranded DNA displacement loop that forms at the site where the telomeric 3' single-stranded DNA overhang (formed of the repeat sequence TTAGGG in mammals) is tucked back inside the double-stranded component of telomeric DNA molecule, thus forming a t-loop or telomeric-loop and protecting the chromosome terminus.

Identifier: GO:0061820
Parent terms: is a telomeric loop disassembly
Aspect: biological process
Evidence codes: IBA biological aspect of ancestor; IEA electronic annotation

Genes annotated directly (1):
- TERF2 (telomeric repeat binding factor 2): involved in, IBA; IEA

Genes annotated directly: involved in, IEA (5):
- BLM (BLM RecQ like helicase)
- RECQL4 (RecQ like helicase 4)
- SLX4 (SLX4 structure-specific endonuclease subunit)
- TERF1 (telomeric repeat binding factor 1)
- WRN (WRN RecQ like helicase)
